Organism: Homo sapiens
Source: Enrichr library BioPlex 2017
Set type: proteins that physically interact with the named protein or belong to its complex
Resource: http://bioplex.hms.harvard.edu/

Genes (22):
- KIR3DL2 (killer cell immunoglobulin like receptor, three Ig domains and long cytoplasmic tail 2)
- PACC1 (proton activated chloride channel 1)
- HMOX2 (heme oxygenase 2)
- CHRNA9 (cholinergic receptor nicotinic alpha 9 subunit)
- IL17RB (interleukin 17 receptor B)
- HLA-C (major histocompatibility complex, class I, C)
- TMEM63A (transmembrane protein 63A)
- SLC39A4 (solute carrier family 39 member 4)
- IL1R2 (interleukin 1 receptor type 2)
- CHRND (cholinergic receptor nicotinic delta subunit)
- PVR (PVR cell adhesion molecule)
- LTBR (lymphotoxin beta receptor)
- STIM2 (stromal interaction molecule 2)
- LRRTM1 (leucine rich repeat transmembrane neuronal 1)
- ASIC4 (acid sensing ion channel subunit family member 4)
- TMPRSS3 (transmembrane serine protease 3)
- PCDHA4 (protocadherin alpha 4)
- STS (steroid sulfatase)
- NRG1 (neuregulin 1)
- PCDHAC1 (protocadherin alpha subfamily C, 1)
- MYORG (myogenesis regulating glycosidase)
- PCDHB7 (protocadherin beta 7)

Set: CISD2
